microRNA set: Chromosome 1
Species: Rattus norvegicus
Database: miEAA, miRBase Chromosomes mature

microRNAs (84):
rno-let-7e-3p, rno-let-7e-5p, rno-miR-101b-3p, rno-miR-101b-5p, rno-miR-107-3p, rno-miR-107-5p, rno-miR-125a-3p, rno-miR-125a-5p, rno-miR-139-3p, rno-miR-139-5p, rno-miR-146b-3p, rno-miR-146b-5p, rno-miR-150-3p, rno-miR-150-5p, rno-miR-1839-3p, rno-miR-1839-5p, rno-miR-192-3p, rno-miR-192-5p, rno-miR-194-3p, rno-miR-194-5p, rno-miR-202-3p, rno-miR-202-5p, rno-miR-204-3p, rno-miR-204-5p, rno-miR-210-3p,
rno-miR-210-5p, rno-miR-211-3p, rno-miR-211-5p, rno-miR-290, rno-miR-291a-3p, rno-miR-291a-5p, rno-miR-291b, rno-miR-292-3p, rno-miR-292-5p, rno-miR-293-3p, rno-miR-293-5p, rno-miR-294, rno-miR-295-3p, rno-miR-295-5p, rno-miR-29b-3p, rno-miR-29b-5p, rno-miR-29c-3p, rno-miR-29c-5p, rno-miR-3085, rno-miR-3099, rno-miR-3102, rno-miR-326-3p, rno-miR-326-5p, rno-miR-330-3p, rno-miR-330-5p,
rno-miR-343, rno-miR-344a-3p, rno-miR-344a-5p, rno-miR-344b-1-3p, rno-miR-344b-3p, rno-miR-344b-5p, rno-miR-344g, rno-miR-344i, rno-miR-3556b, rno-miR-3569, rno-miR-3572, rno-miR-3574, rno-miR-3584-3p, rno-miR-3584-5p, rno-miR-3596c, rno-miR-483-3p, rno-miR-483-5p, rno-miR-6315, rno-miR-6316, rno-miR-6317, rno-miR-675-3p, rno-miR-675-5p, rno-miR-708-3p, rno-miR-708-5p, rno-miR-762,
rno-miR-7a-2-3p, rno-miR-7a-5p, rno-miR-935, rno-miR-99b-3p, rno-miR-99b-5p, rno-miR-9a-3p, rno-miR-9a-5p, rno-miR-9b-3p, rno-miR-9b-5p
